HCC202
Homo sapiens, Harmonizome dataset COSMIC Cell Line Gene Mutation Profiles

disease: primary ductal carcinoma (Cell Line Ontology, CLO_0003649)

Set type: cell line
Association: gene-cell line associations by mutation of gene in cell line
Measurement: gene mutation by data aggregation

Genes (577):
SDK1, APAF1, LRP12, SZT2, MTAP, PCNX2, GFM1, NALF1, PRRC2A, ARHGEF15, DPP10, HOXC11, H4C11, S100G, H3-7, DDX28, BMS1, DLGAP5, TREM2, RNF175, C5, CEP135, PLCG2, RAP1GDS1, SRP68,
HNF1A, APP, RIOK1, MARCHF7, PRTG, HLA-DRB1, ANKRD12, FAU, GOLGA2, SPAST, OR51D1, TRPV4, DCAF11, P4HA2, TTN, POM121L2, SNX4, RIPK2, GPATCH3, TAF1, NMRAL1, PPARGC1A, FAM168B, PROKR2, SLC13A2,
AGPAT3, GANAB, ZNF232, MAPKAPK2, KCTD4, NHLRC4, NEK8, SHANK1, SLAIN1, AVEN, HHLA2, OTOGL, FPR3, THBS3, MCF2, MKI67, TECPR1, HHIPL1, EFHC2, ABCD3, ASPM, SAP30BP, ALPK1, SLC6A13, UBASH3A,
DLG3, SHISA6, ZNF628, STRIP2, HYDIN, CNGA1, OR6M1, ZNF534, ST6GALNAC6, TLK2, MAP2K6, PYCR2, LRPPRC, FLNC, ZNF644, ENOX2, ST3GAL6, ITM2B, PIGB, NPNT, MUC19, EPCAM, HABP4, MASP1, CSNK1E,
MCM3AP, GLT6D1, LTBP1, STK10, GABRA3, TRMT2A, ANKRD36C, ADCYAP1R1, KIAA1671, LDHC, CENPF, FGD2, CORIN, GIT1, POLQ, CLC, TLR5, BEST3, TCEAL3, AIFM1, KDM4C, BBS10, KLK14, COL13A1, CAPN8,
OR52J3, HJURP, ITPRID2, ZNF71, WNK3, CEP72, POSTN, ZC3H10, EIF4G1, AHCTF1, HEATR1, TTLL13, HSPB3, EHMT2, UTP4, INPPL1, SEC14L1, MAGEB17, NBAS, HBP1, PIEZO2, FANK1, EIF6, TMEM184A, EML6,
USP45, USH2A, BBS9, TRPC6, UBA1, FBF1, SALL1, SCNN1B, CHD2, ASPH, RPS2, TP53, ARHGEF9, UTP14C, COL1A1, KIF26B, NEDD8, GRPEL1, ITSN1, ZNF267, HFM1, CIBAR1, SNTG1, CCDC88A, RAF1,
PHTF2, ZNF525, CYBB, SI, BMP10, TATDN2, CAST, MYO18A, ANAPC1, STXBP5L, ACSF2, FHOD1, SNRNP35, ZNF398, RSPH6A, CFAP91, LRRC7, FANCD2, CYP2R1, CFAP65, SLTM, PAN3, NBEAL1, SIRPD, NME1-NME2,
ASXL2, LRSAM1, TMEM240, NINL, TONSL, DLEC1, ATG7, RIC1, RABEP2, ZFYVE16, HLA-C, WDR6, DTHD1, LUM, MAOA, CAMSAP1, RAB36, FOXP3, NSF, DNAH10, ARHGAP39, IL18R1, RIN3, BNC2, ACTL6A,
MUC5B, TCEAL1, ZNF613, CNTN3, VSTM2A, GRIN2D, LTN1, RALGAPB, H4C5, CFAP70, ABCA13, MYH13, REXO1, COL6A3, PER1, CCT4, TM4SF20, WDR87, PCSK1, KDM7A, GOLGB1, MASTL, INSL6, GABRB3, KSR2,
APPBP2, USP51, UGT2A1, NME2, VWCE, LAMA5, POU4F2, ANO7, OSBPL1A, MACF1, KEL, SANBR, ZNFX1, NR2C2AP, FAT1, MAP3K2, RCBTB2, MCTP2, GOSR1, PHC3, MON2, GPBAR1, NSD1, MYH3, VAPB,
HLA-B, OR2J1, TTC21B, PRDM5, TTL, GGT2P, PLEKHM2, ABCA9, ATP2B2, PLAGL2, PPP1CA, NDUFB6, USP47, ZIM3, ITGAL, PKDREJ, GPRASP3, SRCIN1, FMN2, ADAMTS13, GPC6, POPDC2, RAD9A, EYS, DNAH3,
PIK3CA, PTPRD, FGF13, ACER2, ADAMTSL2, OR51F1, CNGB1, SLC35F4, ARFGEF1, PCDHGA11, ERCC4, FRMPD4, SPATA31D1, MAST1, MRPS22, PKD1L1, ZNF526, SVIL, CDK12, NAALADL2, MVP, CADM2, KDM5B, DAPK1, ACAN,
COQ3, FYN, COG2, PACSIN1, RPS10, SPATA31D4, MYBBP1A, TP53BP2, TRIO, KRT83, FRYL, KRTAP1-1, GABPA, PCLO, RPS27, IRX5, ST8SIA1, POLL, TTLL6, LCMT1, PDILT, FKBP10, CLP1, PDE8B, TMEM94,
SIX5, RBM42, SPTBN2, SLC7A8, NUF2, PRKG2, PHLPP2, RUNX1T1, HLCS, BCL9L, CHIT1, SETD5, GLI2, LDLRAD3, TCN1, SRRM1, RFT1, ZNF503-AS2, LYST, FAT3, UBAP2L, ATP6V0A4, CAPS2, DYNC2H1, AVL9,
HSP90AA1, SPAG9, CAMK4, TDRD1, NPY2R, EXOC8, ASAP2, KCNA3, NF1, ANAPC2, EPHA7, ALS2CL, DMD, BRD9, PCDHGA6, PHRF1, SLC5A4, DOCK7, PCTP, MYBPC2, RPS6KC1, ZACN, WDFY4, CDC37, CUL9,
ZNF347, DMC1, KCNF1, XIRP2, MB21D2, TRPV2, SEZ6L, DENND2B, MUC17, HPSE2, ADPRH, NDUFS2, IKBKE, PDZD2, MUC16, RICTOR, MOV10, WEE2, PDXDC2P-NPIPB14P, OXA1L, KPNA2, APBB1IP, MAEL, PARL, BCDIN3D,
ZFTRAF1, ACAP2, AGBL1, ITSN2, SEBOX, MAPK7, CHST9, BAIAP3, HTR3D, PLEKHO1, AHRR, MYO3B, SLC7A1, IFT172, TPRG1L, CTNND2, NXNL2, FGG, RGPD3, TMED1, MAGI2, RPL28, P2RY14, PELP1, EZH1,
STARD3, DRC2, TNNT2, NUP205, WLS, ZNF473, PTPRJ, MUC5AC, RYR1, SEC24B, HIF1A, KRT19, TEP1, ZNF382, RAB42, CEP70, OR52A1, BMP6, SLC60A1, ZNF311, MLLT6, PNRC1, PAPPA, TTLL11, ITM2A,
KMT2C, MAP3K11, APOLD1, SERINC3, NRDC, BICD1, RNF13, ARHGAP20, OSBPL3, GALNT18, PRDM16, DPP6, NBEA, CNTNAP5, SLC9A2, ISOC1, DNAJC1, LONRF2, BRWD3, CLK3, FUBP1, DPYD, E2F8, CLASP1, ZNF75D,
CDH3, POLR2E, STRADB, TNPO1, SMAP2, SPEN, FUT2, COL24A1, GLP1R, DDX4, PRRC2C, DISC1, ACTR1B, GABRG3, ZNF7, CLEC4C, GLRA1, FRG1BP, FILIP1L, OR5L2, C6, HK2, MUC21, CDK18, SPECC1L,
RNASEK, ZNF281, SYNE1, CARD8, ARMCX3, TSKU, FBXW2, NPSR1, CFTR, APOA5, PNPLA1, CALN1, MYH9, FAT4, ZNF483, RREB1, SLC34A2, AP4E1, ADGRL1, ZNF804A, TRIM51, P2RY13, KIAA1549, ZNF513, MAST2,
DCAF15, DST, ATP6V1B1, ZWINT, GLI3, RHO, ZBTB20, CTR9, NCDN, LZTFL1, ANXA6, ZNF208, MET, ANKS6, MPG, CIMIP4, POMGNT1, TCHH, GSDMC, ZNF519, GNA11, TRMU, NCOA6, EHD3, PSMB4,
ORC5, ERMAP
